Organism: Caenorhabditis elegans
Source: WormEnrichr library GO Biological Process AutoRIF Predicted zscore
Set type: genes predicted for the term from their co-expression with genes already linked to it

Genes (200):
abts-3 acy-1 acy-2 aex-3 amt-3 apt-9 arcp-1 B0198.3 bug-1 C03H5.6 C06E7.2 C26D10.6 C29H12.6 cab-1 cah-2 cah-6 cal-4 ccb-1 cdka-1 cest-19 cha-1 che-12 ckk-1 ckr-2 clh-2
clip-1 cmk-1 cpna-5 daf-37 dgk-1 dgk-3 dgk-5 DH11.5 dmsr-1 dmsr-8 dop-1 dop-2 dop-5 dyn-1 eat-4 egl-19 egl-2 egl-21 exp-2 F10E7.9 F19C6.3 F20D6.8 F21D12.3 F28E10.1 F32B5.7
F54E4.3 F54G2.1 flp-1 flp-9 fmil-1 frm-3 frm-8 frpr-9 gar-2 gbb-1 gbb-2 glb-24 glb-25 glc-3 glr-1 glr-5 gpa-7 gpcp-1 gpr-158 H01G02.3 H10E21.5 H11E01.3 ida-1 ilcr-1 inx-1
jip-1 jnk-1 jph-1 K02F2.5 K05F1.6 K09F5.6 kcnl-1 kcnl-3 kin-1 kvs-3 lad-2 lev-10 lgc-39 lgc-56 lgc-58 lge-1 madd-4 mapk-15 marc-5 max-1 mec-1 mec-18 mfsd-6 mgl-3 mpz-1
nca-2 ncx-4 nep-11 nep-21 nep-26 nhr-1 nlp-14 nlp-8 nlr-1 npr-16 npr-18 npr-2 npr-3 nrsn-1 nrx-1 nssp-60 nssp-70 olrn-1 pde-1 pde-4 pdfr-1 pghm-1 pitp-1 plc-1 pll-1
plx-2 prhg-1 ptl-1 ptp-3 qui-1 rab-3 rbf-1 rga-6 rgs-6 rhgf-1 rpy-1 sad-1 sbt-1 scd-2 seb-3 shk-1 shl-1 shw-1 sipa-1 slo-1 slo-2 snt-4 sol-1 sphr-1 srsy-2
ssr-2 sto-2 sue-1 sul-2 syd-1 T12A7.2 T13H5.1 T28D6.4 T28D6.5 tag-180 tbc-16 tbc-8 tom-1 tpa-1 trk-1 trp-2 twk-17 twk-2 twk-43 tyra-3 ubc-17 unc-1 unc-10 unc-103 unc-104
unc-13 unc-14 unc-18 unc-2 unc-25 unc-36 unc-41 unc-43 unc-58 unc-7 unc-73 unc-77 unc-79 unc-80 unc-9 VM106R.1 W05H12.1 Y106G6G.2 Y54G2A.26 Y64G10A.7 Y73F8A.5 zag-1 ZC581.9 ZK265.7 ZK287.1

Gene list: sensory perception of touch (GO:0050975)
